Organism: Homo sapiens
Source: Gene Ontology annotations
Aspect: biological process
Evidence codes: IDA direct assay; IEA electronic annotation; ISS sequence or structural similarity

Genes annotated directly (4):
- CD300A (CD300a molecule): involved in, IDA PMID:22046970
- PTPN22 (protein tyrosine phosphatase non-receptor type 22): involved in, IEA
- PTPRC (protein tyrosine phosphatase receptor type C): involved in, ISS (occurs in T cell); IEA
- RC3H1 (ring finger and CCCH-type domains 1): involved in, ISS; IEA

Further genes annotated to more specific terms (51):
PHPT1, LILRB4, CD226, TESPA1, DGKZ, PVRIG, PRKD2, FYN, CCR7, NCK1, LAPTM5, CTLA4, UBR2, CEACAM1, FGL1, CD80, ITPRIPL1, DUSP22, CD28, SH2D1A, CBL, RAB29, PRNP, DUSP3, TRAT1,
GBP1, CARD11, BTRC, CD160, CBLB, TAOK3, LAG3, BCL10, PTPRJ, NECTIN2, SLA2, CSK, UBASH3A, CD86, EZR, LCK, KCNN4, IKBKG, CD81, PTPN11, CD274, PDCD1, THY1, LGALS3, PDCD1LG2,
PTPN2

GO term: regulation of T cell receptor signaling pathway
Any process that modulates the frequency, rate or extent of signaling pathways initiated by the cross-linking of an antigen receptor on a T cell.
Identifier: GO:0050856
Synonyms: regulation of T lymphocyte receptor signaling pathway; regulation of T lymphocyte receptor signalling pathway; regulation of T-cell receptor signaling pathway; regulation of T-cell receptor signalling pathway; regulation of T-lymphocyte receptor signaling pathway; regulation of T-lymphocyte receptor signalling pathway
Parent terms: is a regulation of antigen receptor-mediated signaling pathway
Regulates: regulates T cell receptor signaling pathway
Child terms with annotated genes: negative regulation of T cell receptor signaling pathway (34); positive regulation of T cell receptor signaling pathway (18)
